Gene list: abortion, habitual; abruptio placentae; placenta abruptio
Species: Homo sapiens
Database: Harmonizome dataset GAD Gene-Disease Associations
Description: disease cluster belonging to disease group reproduction (Genetic Association Database)
Set type: disease
Association: gene-disease associations curated from genetic association studies
Measurement: genetic association by data aggregation from genome-wide association and other genetic association studies

Genes (7):
- HLA-DRB3 (major histocompatibility complex, class II, DR beta 3)
- HLA-DRB1 (major histocompatibility complex, class II, DR beta 1)
- HLA-DQB1 (major histocompatibility complex, class II, DQ beta 1)
- HLA-A (major histocompatibility complex, class I, A)
- HLA-DRB4 (major histocompatibility complex, class II, DR beta 4)
- HLA-DRB5 (major histocompatibility complex, class II, DR beta 5)
- HLA-B (major histocompatibility complex, class I, B)
